GO term: translation elongation factor activity
Species: Macaca mulatta
Database: Gene Ontology annotations
Description: Functions in chain elongation during polypeptide synthesis at the ribosome.
Identifier: GO:0003746
Parent terms: is a translation factor activity
Aspect: molecular function
Evidence codes: IBA biological aspect of ancestor; IEA electronic annotation

Genes annotated directly (2):
- A0A5F7Z736: enables, IBA
- LOC100425937 (elongation factor 1-alpha 1): enables, IBA

Genes annotated directly: enables, IEA; IBA (5):
TSFM GFM1 EIF5A EEF1A2 TUFM

Genes annotated directly: enables, IBA; IEA (5):
EIF5A2 EEFSEC GTPBP1 EEF1A1 EEF2

Genes annotated directly: enables, IEA (7):
- EEF1G (eukaryotic translation elongation factor 1 gamma)
- LOC705310 (elongation factor 1-delta)
- PYCR3 (pyrroline-5-carboxylate reductase 3)
- A0A5F7Z6U0
- EEF1B2 (eukaryotic translation elongation factor 1 beta 2)
- EEF1D (eukaryotic translation elongation factor 1 delta)
- A0A1D5QX81
